GO term: axon
Organism: Mus musculus
Source: Gene Ontology annotations
Aspect: cellular component
Further genes annotated only to more specific terms: 334
Evidence codes: IBA biological aspect of ancestor; IDA direct assay; IEA electronic annotation; IGI genetic interaction; IMP mutant phenotype; ISO sequence orthology; ISS sequence or structural similarity; NAS non-traceable author statement; TAS traceable author statement
The long process of a neuron that conducts nerve impulses, usually away from the cell body to the terminals and varicosities, which are sites of storage and release of neurotransmitter.
Identifier: GO:0030424
Parent terms: is a neuron projection
Child terms with annotated genes: axon hillock (10); C-fiber (5); cerebellar mossy fiber (9); climbing fiber (2); axon collateral (1); main axon (97); axonal spine (4); hippocampal mossy fiber (7); distal axon (439); axon cytoplasm (72); pericellular basket (3); pinceau fiber (1); parallel fiber (3)

Genes annotated directly (207):
- Cyp17a1: located in, IDA (part of diencephalon internal capsule) PMID:7588260
- Arl8b: located in, IDA PMID:30174114; IEA
- Dst (dystonin): located in, IDA PMID:17287360; IEA; ISO
- Ncam2: located in, IDA PMID:15677725; IEA
- Dcc: located in, IDA PMID:9331350; ISO
- Hcn1: is active in, IBA | located in, IDA PMID:15479642; ISO; IEA
- Cdh9: located in, IDA (part of hippocampal mossy fiber to CA3 synapse) PMID:21867881
- Kcna6: located in, IDA PMID:21233214
- Cdh2: located in, IDA PMID:25496840; IEA
- Snap25: located in, IDA (part of dopaminergic neuron) PMID:21576241; IDA (part of cerebral cortex neuron) PMID:23821748; ISO PMID:10712642
- Ntng2: located in, IDA PMID:16980967
- Syap1: located in, IDA PMID:27344443; IEA
- Slc6a3: located in, IDA PMID:17761882; IEA; ISO
- Igsf8: located in, IDA (part of olfactory receptor cell) PMID:22687584
- Scn2a: is active in, IBA | located in, IDA (part of granule cell; part of cerebellum molecular layer) PMID:17928448; ISO
- Sptbn4: located in, IDA (part of CNS neuron (sensu Vertebrata); part of cerebellum) PMID:15381686; ISO; IEA
- Kirrel3: located in, IDA (part of olfactory receptor cell; part of main olfactory bulb glomerular layer) PMID:16874800; IDA PMID:26575286; IEA
- Cntnap3: is active in, IDA PMID:26389685
- Evx1: located in, IDA (part of spinal cord interneuron) PMID:11239430
- Nrcam: is active in, IBA | located in, IDA PMID:14602817; IEA; ISO
- Llgl1: colocalizes with, ISS | located in, IEA; ISO
- Homer1: located in, IDA PMID:23791195
- Nin: located in, IDA PMID:25741725
- Septin14: located in, IDA PMID:20181826; IEA
- Chat: located in, IDA (part of neuron) PMID:19906978; IDA PMID:20176735
- Hcn4: is active in, IBA | located in, IDA PMID:23172916
- Ighmbp2: located in, IDA PMID:19158098; IEA
- Ncam1: located in, IDA PMID:15065125; IDA PMID:15738425; IDA PMID:15964824; IDA PMID:24582971
- Bmpr2: is active in, IDA PMID:17634368
- Uhmk1: located in, IDA PMID:19015237
- Pde2a: located in, IDA PMID:8586960
- Gnb3: located in, IDA PMID:22895717
- Aldh1a1: located in, IDA PMID:26430123; IEA
- Dsp: located in, IDA PMID:25496840; IEA
- Myo6: located in, IDA PMID:16819522
- Vstm5: is active in, IBA | located in, IDA PMID:27683913; IEA
- P2rx3: located in, IDA (part of sensory neuron; part of bladder) PMID:11466438; IDA PMID:24378336
- Maco1: located in, IDA PMID:15255972
- Ephb2: located in, IDA PMID:8689685; IEA
- Kcnc2: located in, IDA PMID:10903572; ISS; IEA; ISO
- Mapt: is active in, IBA | located in, IDA (part of neuron; part of dentate gyrus) PMID:12074840; IDA PMID:15834957; IDA PMID:26671463; IDA (part of CNS neuron (sensu Vertebrata); part of cerebellum vermis) PMID:3147150; 4 more
- Rnf6: located in, IDA (part of CNS neuron (sensu Vertebrata); part of hippocampus) PMID:16204183; IDA (part of neuron; part of dorsal root ganglion) PMID:16204183; IEA
- Mdga1: is active in, IDA PMID:23358245
- Rab5a: is active in, IBA | located in, ISS (part of hippocampal neuron); ISO
- Mapk8ip3: located in, IDA PMID:25944905; IEA; ISO
- Scn11a: is active in, IDA PMID:22641814; IBA | located in, IDA (part of neuron) PMID:16029194; ISO
- Ndel1: located in, IDA (part of CNS neuron (sensu Vertebrata)) PMID:16203747; IDA (part of granule cell) PMID:16203747; ISO
- Gap43: located in, IDA (part of motor neuron) PMID:10482234; IDA (part of motor neuron) PMID:10850491; IDA (part of sensory neuron) PMID:10850491; IDA PMID:15071120; 1 more
- Slc1a2 (solute carrier family 1 (glial high affinity glutamate transporter), member 2): located in, IDA (part of neuron; part of spinal cord marginal layer) PMID:9671661
- Borcs5: is active in, IMP PMID:32553155
- Ctnna2: located in, IMP PMID:16691566; IEA
- Dtnbp1: located in, IDA PMID:11316798; IDA PMID:16980328; ISO
- Gabra2: located in, IDA PMID:9682826
- Dyrk1a: located in, IDA (part of pyramidal neuron; part of neocortex; part of cholinergic neuron) PMID:21878370
- Gdpd5: part of, IDA PMID:21943603
- Shtn1 (shootin 1): located in, IDA PMID:23864681; IEA
- Prss12: located in, IDA PMID:18272678
- Ank3: located in, IDA PMID:15479642; IEA; ISO
- Stx1a: located in, IDA (part of cerebral cortex neuron) PMID:23821748
- Uchl1: located in, IDA (part of sensory neuron; part of bladder) PMID:11466438; IDA (part of neuron; part of carotid body) PMID:12074562; IDA (part of peripheral nervous system neuron; part of mandible primordium) PMID:12107488; IDA (part of peripheral nervous system neuron; part of maxillary process epithelium) PMID:12107488; 6 more
- Th: is active in, IBA | located in, IDA (part of sympathetic nervous system) PMID:15814794; IDA PMID:17761882; IEA; ISO
- Myo1d: located in, IDA (part of Purkinje cell layer of cerebellar cortex; part of sciatic nerve) PMID:22284616
- Scn10a: is active in, IBA | located in, IDA (part of neuron) PMID:16029194; ISO; IEA
- Htt: is active in, IBA | located in, IDA (part of neuron) PMID:12115678; IDA PMID:8757264; ISO; IEA
- Ptprk (protein tyrosine phosphatase receptor type K): located in, IDA PMID:18308476
- Mapk8ip1: located in, IDA (part of Purkinje cell; part of cerebellar cortex) PMID:10712642; IDA (part of hippocampus) PMID:10712642
- Inpp5f (inositol polyphosphate-5-phosphatase F): located in, IDA (part of cerebral cortex neuron) PMID:26203138
- Igsf9: located in, IDA (part of hippocampal neuron) PMID:24647940
- Plxnd1: located in, IDA (part of nose; part of hypothalamic gonadotropin-releasing hormone neuron; part of medial preoptic region) PMID:25985275
- Gabrr2 (gamma-aminobutyric acid type A receptor subunit rho 2): located in, TAS PMID:12019334
- Ppt1: located in, IDA (part of CNS neuron (sensu Vertebrata); part of cerebral cortex) PMID:12483688; IDA (part of CNS neuron (sensu Vertebrata); part of hippocampus) PMID:12483688; ISS; ISO
- Prkaa1: located in, IGI with Prkaa2 (part of hippocampal neuron) PMID:25788287; ISO; IEA
- Sncg: located in, IDA (part of neuron; part of trigeminal ganglion) PMID:10195122; IDA (part of motor neuron; part of peripheral nervous system) PMID:14585981; IDA (part of sensory neuron; part of peripheral nervous system) PMID:14585981; IDA PMID:15147505; 2 more
- Katna1: located in, IDA (part of neuron; part of dorsal root ganglion) PMID:15944385; IDA (part of neuron; part of trigeminal nerve) PMID:15944385; ISO
- Bsn: is active in, IBA | located in, IDA PMID:23791195
- Cntn2: is active in, IBA | located in, IDA PMID:12950086; IDA PMID:15964824; IDA PMID:16701205; IDA (part of commissural neuron) PMID:17086203; 30 more
- Zpr1: located in, IDA PMID:22422766; IEA
- Prkaa2: located in, IGI with Prkaa1 (part of hippocampal neuron) PMID:25788287; ISO; IEA
- Scn1a: is active in, IBA | located in, IDA (part of interneuron; part of hippocampus) PMID:17537961; IDA (part of basket cell; part of cerebellum) PMID:17537961; IDA (part of Purkinje cell; part of cerebellum) PMID:17537961; IDA (part of Purkinje cell; part of cerebellum Purkinje cell layer) PMID:17928448
- Slc12a6: located in, IDA PMID:11246162
- Cadm1: located in, IDA (part of CNS neuron (sensu Vertebrata); part of cerebral cortex) PMID:15707673
- Ephb1: located in, IDA PMID:16701205
- Coro1a: located in, IDA (part of sympathetic neuron) PMID:24270184
- Fmr1: located in, IDA PMID:16631377; IDA PMID:19193898; IEA; ISO
- Elfn1: located in, IDA PMID:24312227; IEA
- Nefh: is active in, IBA | located in, IDA PMID:25631124; IDA (part of neuron; part of optic nerve) PMID:8110465; IEA; ISO; 1 more
- Drd2: located in, IDA (part of dopaminergic neuron; part of substantia nigra) PMID:10051229; ISO; IEA
- Mme: located in, IDA (part of neuron; part of hippocampus) PMID:12074840; IEA; ISO
- Cck: is active in, IBA | located in, IDA (part of neuron; part of nasal pit epithelium) PMID:15152034
- Cdh1: located in, IDA (part of spinal cord dorsal horn) PMID:17392463
- Syt1: is active in, IBA | located in, IDA (part of dopaminergic neuron) PMID:21576241
- Wdr47: located in, IDA (part of neuron) PMID:22523538
- Cfh: is active in, IDA PMID:19299737
- Sema6a: located in, NAS PMID:10993894
- Tubb3 (tubulin, beta 3 class III): located in, IDA PMID:15255972; IDA PMID:17761882; IDA PMID:18076286; IDA (part of neuron; part of embryo) PMID:18614158; 5 more
- Syt2: is active in, IBA | located in, IDA PMID:23172916
- Septin4: located in, IDA PMID:20181826; IEA
- Bin1: located in, IDA (part of primary neuron (sensu Teleostei)) PMID:32552912; ISS; IEA; ISO
- Mir18 (microRNA 18): located in, IDA PMID:17656374
- Omp: is active in, IBA | located in, IDA (part of olfactory epithelium) PMID:16052496; IDA (part of neuron; part of nasal cavity) PMID:16805845; IDA PMID:22732430; ISO
- Ap3d1: located in, IDA (part of corpus striatum) PMID:20089890; IDA (part of dentate gyrus) PMID:20089890
- Mir133b: located in, IDA PMID:17656374
- Cntnap2: located in, IDA PMID:25918374; IEA
- Kcna1 (potassium voltage-gated channel, shaker-related subfamily, member 1): located in, IDA PMID:21233214; IDA PMID:26269648; IDA PMID:8046438; IEA
- Rab3a: is active in, IBA | located in, ISS (part of hippocampal neuron); IEA; ISO
- Adam22: located in, IDA PMID:20089912; IEA
- Fkbp15: located in, IDA (part of neuron; part of dorsal root ganglion) PMID:16756961; IEA
- Fxr1: located in, IDA PMID:22022532; IEA
- Ror1: is active in, IBA | located in, IEA
- Cd2ap: located in, IDA (part of primary neuron (sensu Teleostei)) PMID:32552912
- Myh10: located in, IDA (part of neuron) PMID:15880105
- Alcam: located in, IDA (part of spinal accessory motor neuron; part of future spinal cord) PMID:16267219; IDA (part of spinal accessory motor neuron; part of spinal cord) PMID:16267219; IEA
- Myc: located in, IDA (part of motor neuron) PMID:10482234
- Mycbp2: located in, IDA (part of neuron) PMID:18031680; IEA
- Stx1b: located in, IDA (part of cerebral cortex neuron) PMID:23821748
- Kcnab2: located in, IDA (part of hippocampal neuron) PMID:24211303; IEA; ISO
- Gng13: located in, IDA PMID:22895717
- Prickle2: located in, IDA PMID:32641624; IEA
- Taok2: located in, IDA (part of cerebral cortex neuron; existence overlaps axon extension involved in axon guidance; existence overlaps peptidyl-serine phosphorylation) PMID:22683681
- Nlgn2: is active in, IDA PMID:23358245
- Plec: is active in, IDA PMID:19625254
- Dpysl2: located in, IDA PMID:15834957
- Boc: is active in, IBA | located in, IDA (part of commissural neuron) PMID:17086203
- Cdk5r1: located in, ISS; ISO
- Grm3 (glutamate receptor, metabotropic 3): located in, IDA PMID:11591452; ISO; IEA
- Calb1: located in, IDA PMID:11724816; IDA (part of neuron; part of corpus striatum) PMID:12115678; IDA PMID:26671463; ISO; 1 more
- Kcna2: located in, IDA PMID:21233214; IEA
- Bag2: located in, IDA (part of hippocampal neuron) PMID:19228967
- Stxbp1: located in, IDA (part of cerebral cortex neuron) PMID:23821748; ISO
- Ssna1: is active in, IBA | located in, IDA PMID:30250060; IEA
- Unc5c: located in, IDA PMID:22685302; IEA
- Ncs1: located in, IDA (part of neuron; part of hippocampus) PMID:9030700
- Elavl4: located in, IDA PMID:18218628; IEA
- Trpv2: located in, IDA PMID:20357111
- Pak1: located in, IDA (part of CNS neuron (sensu Vertebrata); part of olfactory nerve) PMID:12950086; IDA (part of CNS neuron (sensu Vertebrata); part of diencephalon internal capsule) PMID:12950086; IDA (part of CNS neuron (sensu Vertebrata); part of anterior commissure) PMID:12950086; ISO
- Unc13a: located in, IDA PMID:23791195
- Dab2ip: located in, IDA PMID:23326475
- Aqp1 (aquaporin 1): located in, IDA (part of sensory processing neuron; part of spinal cord dorsal horn) PMID:17257750
- Pvalb: located in, IDA PMID:12149208; IDA PMID:15479642
- Kcna3 (potassium voltage-gated channel, shaker-related subfamily, member 3): is active in, IBA | located in, IDA PMID:21233214; IEA
- Zfyve27: located in, IDA PMID:17082457
- Fzd3: located in, IDA PMID:18986540
- Dip2b: located in, IDA PMID:32153366; IEA
- Irx3: located in, IDA (part of future spinal cord) PMID:19666821
- Nefm: is active in, IBA | located in, IDA (part of motor neuron) PMID:10482234; IDA (part of neuron; part of hippocampus) PMID:10712642; IDA (part of retinal ganglion cell; part of optic chiasma) PMID:12971893; IDA (part of retina horizontal cell) PMID:19389377; 3 more
- Olfm1: located in, IDA PMID:22923615; IEA
- App: is active in, IMP PMID:30902970 | located in, IDA (part of neuron; part of sciatic nerve) PMID:11740561; IDA (part of neuron; part of sciatic nerve) PMID:15745965; IDA PMID:25631124; ISO
- Dvl1: located in, IDA PMID:14734535; ISO; IEA
- Cpne6 (copine VI): located in, IDA (part of CNS neuron (sensu Vertebrata); part of fimbria hippocampus) PMID:9886090
- Syn1 (synapsin I): is active in, IDA PMID:17634368 | located in, IDA PMID:15255972
- Prph: is active in, IBA | located in, IDA (part of peripheral nervous system neuron; part of mandible primordium) PMID:12107488; IDA (part of peripheral nervous system neuron; part of maxillary process epithelium) PMID:12107488; IDA (part of peripheral nervous system neuron; part of lower jaw tooth) PMID:12107488; IDA (part of peripheral nervous system neuron; part of upper jaw tooth) PMID:12107488; 3 more
- Lpar3: located in, IDA (part of CNS neuron (sensu Vertebrata); part of hippocampus) PMID:22465231
- Lrp2: located in, IDA PMID:20637285; IEA
- Copa: located in, ISO (part of retinal ganglion cell) PMID:21300694
- Adam21: located in, IDA (part of brain subventricular zone) PMID:16052496
- Prkca: located in, IDA PMID:18265009
- Cobl: located in, IDA PMID:17956734
- Hdac6: located in, IDA PMID:16933150; IEA; ISO
- Cpt1c: located in, IDA PMID:25751282; IEA
- Mapk8: located in, IMP (existence overlaps protein phosphorylation) PMID:22683681; ISO
- Adcy8: located in, IDA PMID:14585998; IEA
- Cdk5 (cyclin dependent kinase 5): located in, IDA PMID:3627430; ISS; ISO
- Mgll: located in, IDA PMID:20962221
- Gad1: located in, IDA (part of neuron) PMID:12074840; IDA PMID:15479642
- Fgf13 (fibroblast growth factor 13): located in, IDA PMID:22726441
- Gabrg2: located in, IDA PMID:9682826
- Apc: located in, IDA (part of neuron; part of dorsal root ganglion) PMID:15207235
- Tmem108: is active in, IBA | located in, IDA PMID:17287360; IDA PMID:21849472; IEA
- Ntrk1: is active in, IBA | located in, IDA (part of sympathetic neuron) PMID:24270184; ISO; IEA
- Spg11 (SPG11, spatacsin vesicle trafficking associated): is active in, IBA | located in, IDA (part of cerebral cortex neuron) PMID:24794856; IEA
- Klc1: located in, IDA (part of neuron; part of sciatic nerve) PMID:11740561; ISO
- Katnb1: located in, IDA (part of neuron; part of dorsal root ganglion) PMID:15944385; IDA (part of neuron; part of trigeminal nerve) PMID:15944385; IDA (part of CNS neuron (sensu Vertebrata); part of brain) PMID:16203747; ISO; 1 more
- Gad2: located in, IDA PMID:15479642
- Slc38a1: located in, IDA PMID:11325958
- Slc38a7: located in, IDA PMID:21511949; IEA
- Rtn4: located in, IDA (part of optic cup) PMID:26718118; IDA (part of retinal ganglion cell; part of retina) PMID:26718118
- Adgrl3: is active in, IBA | located in, IDA PMID:22405201; IEA
- Oprm1: located in, ISS; IEA
- Nrn1l: located in, IDA PMID:18265009
- Bdnf: located in, IDA (part of hippocampal neuron) PMID:19448629; ISO
- Tac1 (tachykinin 1): located in, IDA (part of sensory neuron; part of limb skin) PMID:1317267; IDA (part of neuron) PMID:19906978; IDA (part of sensory neuron; part of spinal nerve) PMID:7521790
- Dscam: is active in, IBA | located in, IDA PMID:19196994; IDA PMID:22685302; IEA
- Nrp1: is active in, IBA | located in, IDA (part of neuron; part of olfactory nerve) PMID:15677725; IDA (part of retinal ganglion cell; part of optic chiasma) PMID:21658587; IDA (part of neuroendocrine cell) PMID:21828096; ISO; 1 more
- Myh14 (myosin, heavy polypeptide 14): located in, IDA (part of neuron) PMID:15880105
- Epha4: located in, IDA PMID:17143272; IEA
- Slc6a1 (solute carrier family 6 (neurotransmitter transporter, GABA), member 1): is active in, IBA | located in, IDA (part of CA1 field of hippocampus; part of hippocampal neuron; part of CA3 field of hippocampus; part of hippocampal neuron) PMID:11742587; IDA (part of hippocampal formation; part of hippocampal neuron; existence overlaps juvenile stage) PMID:15106822; IDA PMID:15479642
- Calca: located in, IDA (part of trachea) PMID:21606356; IDA (part of sensory neuron; part of spinal nerve) PMID:7521790; IDA (part of olfactory receptor cell; part of nasal cavity) PMID:8261138; IDA (part of olfactory receptor cell; part of olfactory epithelium) PMID:8261138; 4 more
- Nrg1: located in, IDA PMID:20220021
- Tnk2 (tyrosine kinase, non-receptor, 2): located in, IDA (part of CNS neuron (sensu Vertebrata); part of cerebral cortex) PMID:16052498; IDA (part of CNS neuron (sensu Vertebrata); part of cerebellum) PMID:16052498; IDA (part of CNS neuron (sensu Vertebrata); part of hippocampus) PMID:16052498
- Tgfb2: located in, IDA PMID:16257223
- Gabrd: part of, IDA PMID:25339733
- Slc6a2: is active in, IBA | located in, IEA
- Atoh7: located in, IDA PMID:17977745; IEA
- Cnr1: located in, IDA (part of thalamus) PMID:20962221; IDA (part of cerebral cortex) PMID:20962221; IEA
- Nfasc: is active in, IBA | located in, IDA PMID:15479642; IDA PMID:16701205; ISO
- Map3k12: located in, IDA (part of neuron) PMID:18031680
- Nrp2 (neuropilin 2): is active in, IBA | located in, IDA PMID:15677725
- Syt4: is active in, IBA | located in, IDA (part of layer of neocortex) PMID:12135783; IDA (part of hippocampal neuron) PMID:19448629; ISO; IEA
- Jup (junction plakoglobin): located in, IDA PMID:25496840; IEA
- Mrgpra3: located in, IDA PMID:20004959
- Rin3: located in, IDA (part of basal forebrain; part of cholinergic neuron) PMID:32552912
- Robo3: located in, IDA (part of neuron; part of interpeduncular nucleus) PMID:19906978; IEA
- Ptprs: located in, ISS; IEA
- Nefl: is active in, IBA | located in, IDA (part of neuron; part of optic nerve) PMID:8110465; IDA (part of peripheral nervous system neuron; part of tongue) PMID:8821035; IEA; ISO
- Vim: is active in, IBA | located in, IDA PMID:25496840; IEA; ISO
- Bace1: located in, IDA (part of neuron; part of sciatic nerve) PMID:11740561; IEA; ISO
- Psen1: located in, IDA (part of neuron; part of sciatic nerve) PMID:11740561; IEA

Genes annotated directly: located in, IEA (88):
- Aatk (apoptosis-associated tyrosine kinase)
- Abr (active BCR-related gene)
- Adam10 (a disintegrin and metallopeptidase domain 10)
- Adam11 (a disintegrin and metallopeptidase domain 11)
- Agbl4 (ATP/GTP binding protein-like 4)
- Agtpbp1 (ATP/GTP binding protein 1)
- Arl8a (ADP-ribosylation factor-like 8A)
- Atat1 (alpha tubulin acetyltransferase 1)
- Atg16l1 (autophagy related 16 like 1)
- Atl1 (atlastin GTPase 1)
- Atp1a1 (ATPase, Na+/K+ transporting, alpha 1 polypeptide)
- Atp6ap2 (ATPase, H+ transporting, lysosomal accessory protein 2)
- Avil (advillin)
- Bcar1 (breast cancer anti-estrogen resistance 1)
- Bcr (BCR activator of RhoGEF and GTPase)
- Btbd8 (BTB domain containing 8)
- C9orf72 (C9orf72, member of C9orf72-SMCR8 complex)
- Cfl1 (cofilin 1, non-muscle)
- Clcn2 (chloride channel, voltage-sensitive 2)
- Cpeb4 (cytoplasmic polyadenylation element binding protein 4)
- Dgki (diacylglycerol kinase, iota)
- Dlg2 (discs large MAGUK scaffold protein 2)
- Dlg4 (discs large MAGUK scaffold protein 4)
- Dock7 (dedicator of cytokinesis 7)
- Emx2 (empty spiracles homeobox 2)
- Fam168b (family with sequence similarity 168, member B)
- Flrt3 (fibronectin leucine rich transmembrane protein 3)
- Fzd5 (frizzled class receptor 5)
- Gldn (gliomedin)
- Gpm6a (glycoprotein m6a)
- Gripap1 (GRIP1 associated protein 1)
- Hap1 (huntingtin-associated protein 1)
- Htr2a (5-hydroxytryptamine (serotonin) receptor 2A)
- Igsf9b (immunoglobulin superfamily, member 9B)
- Il1rapl1 (interleukin 1 receptor accessory protein-like 1)
- Il31ra (interleukin 31 receptor A)
- Iqschfp (Iqcj and Schip1 fusion protein)
- Kcnc1 (potassium voltage gated channel, Shaw-related subfamily, member 1)
- Kcnc3 (potassium voltage gated channel, Shaw-related subfamily, member 3)
- Kcnk4 (potassium channel, subfamily K, member 4)
- Kif20b (kinesin family member 20B)
- Kif21a (kinesin family member 21A)
- Kif21b (kinesin family member 21B)
- Klhl20 (kelch-like 20)
- Klhl24 (kelch-like 24)
- Lgi3 (leucine-rich repeat LGI family, member 3)
- Lmtk3 (lemur tyrosine kinase 3)
- Lrfn3 (leucine rich repeat and fibronectin type III domain containing 3)
- Lrtm2 (leucine-rich repeats and transmembrane domains 2)
- Madd (MAP-kinase activating death domain)
- Mast1 (microtubule associated serine/threonine kinase 1)
- Mink1 (misshapen-like kinase 1 (zebrafish))
- N4bp3 (NEDD4 binding protein 3)
- Nav2 (neuron navigator 2)
- Necab2 (N-terminal EF-hand calcium binding protein 2)
- Nek3 (NIMA (never in mitosis gene a)-related expressed kinase 3)
- Ngdn (neuroguidin, EIF4E binding protein)
- Nmnat2 (nicotinamide nucleotide adenylyltransferase 2)
- Ophn1 (oligophrenin 1)
- Opn4 (opsin 4 (melanopsin))
- Pals1 (protein associated with LIN7 1, MAGUK family member)
- Ppfia2 (protein tyrosine phosphatase, receptor type, f polypeptide (PTPRF), interacting protein (liprin), alpha 2)
- Prrt2 (proline-rich transmembrane protein 2)
- Ptprn (protein tyrosine phosphatase receptor type N)
- Rogdi (rogdi homolog)
- Rtn4r (reticulon 4 receptor)
- Sarm1 (sterile alpha and HEAT/Armadillo motif containing 1)
- Sbf2 (SET binding factor 2)
- Scn1b (sodium channel, voltage-gated, type I, beta)
- Scn2b (sodium channel, voltage-gated, type II, beta)
- Septin11 (septin 11)
- Septin8 (septin 8)
- Sh2d3c (SH2 domain containing 3C)
- Slc38a8 (solute carrier family 38, member 8)
- Slc4a10 (solute carrier family 4, sodium bicarbonate cotransporter-like, member 10)
- Smn1 (survival motor neuron 1)
- Stmn2 (stathmin-like 2)
- Stmn3 (stathmin-like 3)
- Stmn4 (stathmin-like 4)
- Tanc2 (tetratricopeptide repeat, ankyrin repeat and coiled-coil containing 2)
- Tenm3 (teneurin transmembrane protein 3)
- Terf2 (telomeric repeat binding factor 2)
- Tmem151a (transmembrane protein 151A)
- Tmem230 (transmembrane protein 230)
- Tpgs1 (tubulin polyglutamylase complex subunit 1)
- Trim46 (tripartite motif-containing 46)
- Trpm1 (transient receptor potential cation channel, subfamily M, member 1)
- Wdfy3 (WD repeat and FYVE domain containing 3)

Genes annotated directly: located in, ISO (121):
Dbh Ireb2 Ttyh1 Pygb Sphk1 Grik4 Kif3c Impa1 Map7 Smurf1 Lsm1 Pawr Mtpn Anxa3 Kif13b Npy1r Drd5 Ache Chrna10 Rhoa Pnmt Cabp1 Vps16 Afdn Kif5a
Ddc Adcy10 Grm7 Rxra Ccn3 Eif2b2 Map1lc3b Drd1 Rapgef4 Hspb1 Nsf Nectin3 Tnfrsf1b Hcfc1 Tnfrsf1a Gsto1 Cntnap1 Kcnab1 Mapk1 Eif4g2 P2rx4 C4b Ptprz1 Crcp Grm1
Pdgfra Phb2 Nog Stat1 Cacna1c Grik5 Adrb2 Pgr Gria2 Ilk Kcnj6 Crhr2 Slc18a3 Drd4 Pcp4 Gc Ldlrap1 Aldoc Grik3 Ptk2b Bcan Shh Ptpn5 Iqgap1 Casp6
Dync1h1 Dtna Kcnc4 Map2k4 Ar Atg7 Hmbs Itpr2 Park7 Map1a Htr3a Reln Caly Dicer1 Optn Slc1a1 Dclk1 Slit2 Kcnip3 Sdc3 Nf1 Ulk1 Ntm Ppfia1 Sri
Txn1 Als2 Il1r1 Nrtn Sirt1 Src Cldn11 Dcx Dnm3 Kif3b Ywhae Htr3b Canx Myo5a Lrp8 Ager Hpca Alk Txnrd2 Tph2 Atp1a3

Genes annotated directly: is active in, IBA | located in, ISO (15):
- Map4 (microtubule-associated protein 4)
- Cib1 (calcium and integrin binding 1)
- Igf1r (insulin-like growth factor I receptor)
- Calcr (calcitonin receptor)
- Scn3a (sodium channel, voltage-gated, type III, alpha)
- Hcn3 (hyperpolarization-activated, cyclic nucleotide-gated K+ 3)
- Actb (actin, beta)
- Pclo (piccolo (presynaptic cytomatrix protein))
- Chrna7 (cholinergic receptor, nicotinic, alpha polypeptide 7)
- Cd200 (CD200 molecule)
- Comt (catechol-O-methyltransferase)
- Gsk3b (glycogen synthase kinase 3 beta)
- Sema3a (sema domain, immunoglobulin domain (Ig), short basic domain, secreted, (semaphorin) 3A)
- Cntf (ciliary neurotrophic factor)
- Camk2a (calcium/calmodulin-dependent protein kinase II alpha)

Genes annotated directly: located in, ISO; IEA (43):
- Adcy9 (adenylate cyclase 9)
- Adnp (activity-dependent neuroprotective protein)
- Adora2a (adenosine A2a receptor)
- Adra2c (adrenergic receptor, alpha 2c)
- Atg5 (autophagy related 5)
- Ca2 (carbonic anhydrase 2)
- Casr (calcium-sensing receptor)
- Cbl (Cbl proto-oncogene)
- Creb1 (cAMP responsive element binding protein 1)
- Cryab (crystallin, alpha B)
- Cst3 (cystatin C)
- Disc1 (disrupted in schizophrenia 1)
- Dmd (dystrophin, muscular dystrophy)
- Gdi1 (GDP dissociation inhibitor 1)
- Gfra1 (glial cell line derived neurotrophic factor family receptor alpha 1)
- Grik2 (glutamate receptor, ionotropic, kainate 2 (beta 2))
- Grm2 (glutamate receptor, metabotropic 2)
- Hspa8 (heat shock protein family A (Hsp70) member 8)
- Itga2 (integrin alpha 2)
- Maf1 (MAF1 homolog, negative regulator of RNA polymerase III)
- Map1b (microtubule-associated protein 1B)
- Map2k1 (mitogen-activated protein kinase kinase 1)
- Map9 (microtubule-associated protein 9)
- Mt3 (metallothionein 3)
- Nectin1 (nectin cell adhesion molecule 1)
- Nmnat3 (nicotinamide nucleotide adenylyltransferase 3)
- Nrgn (neurogranin)
- Ntsr1 (neurotensin receptor 1)
- Pafah1b1 (platelet-activating factor acetylhydrolase, isoform 1b, subunit 1)
- Penk (preproenkephalin)
- Prkn (parkin RBR E3 ubiquitin protein ligase)
- Pum1 (pumilio RNA-binding family member 1)
- Rgs7bp (regulator of G-protein signalling 7 binding protein)
- Serpinf1 (serine (or cysteine) peptidase inhibitor, clade F, member 1)
- Sigmar1 (sigma non-opioid intracellular receptor 1)
- Slc38a2 (solute carrier family 38, member 2)
- Spta1 (spectrin alpha, erythrocytic 1)
- Stau2 (staufen double-stranded RNA binding protein 2)
- Tgfb1 (transforming growth factor, beta 1)
- Trpa1 (transient receptor potential cation channel, subfamily A, member 1)
- Ucn (urocortin)
- Ucn3 (urocortin 3)
- Zfp804a (zinc finger protein 804A)

Genes annotated directly: is active in, IBA | located in, IEA; ISO (8):
- Map6 (microtubule-associated protein 6)
- Slc5a7 (solute carrier family 5 (choline transporter), member 7)
- Palld (palladin, cytoskeletal associated protein)
- Scn9a (sodium channel, voltage-gated, type IX, alpha)
- Kif1a (kinesin family member 1A)
- Scn8a (sodium channel, voltage-gated, type VIII, alpha)
- Syt11 (synaptotagmin XI)
- Ntrk2 (neurotrophic tyrosine kinase, receptor, type 2)

Genes annotated directly: is active in, IBA (38):
- Actbl2 (actin, beta-like 2)
- Acte1 (actin, epsilon 1)
- Actg1 (actin, gamma, cytoplasmic 1)
- Bsg (basigin)
- Camk2b (calcium/calmodulin-dependent protein kinase II, beta)
- Camk2d (calcium/calmodulin-dependent protein kinase II, delta)
- Camk2g (calcium/calmodulin-dependent protein kinase II gamma)
- Cd200l1 (CD200 molecule like 1)
- Cntn1 (contactin 1)
- Cntn5 (contactin 5)
- Cntn6 (contactin 6)
- Dctn1 (dynactin 1)
- Dscaml1 (DS cell adhesion molecule like 1)
- Emb (embigin)
- Fez2 (fasciculation and elongation protein zeta 2)
- Gsk3a (glycogen synthase kinase 3 alpha)
- Hmcn2 (hemicentin 2)
- Insr (insulin receptor)
- Insrr (insulin receptor-related receptor)
- Kif1b (kinesin family member 1B)
- Kif1c (kinesin family member 1C)
- Map2 (microtubule-associated protein 2)
- Myot (myotilin)
- Mypn (myopalladin)
- Nexn (nexilin)
- Nptn (neuroplastin)
- Ntrk3 (neurotrophic tyrosine kinase, receptor, type 3)
- Prtg (protogenin)
- Rap1gap2 (RAP1 GTPase activating protein 2)
- Ror2 (receptor tyrosine kinase-like orphan receptor 2)
- Rufy3 (RUN and FYVE domain containing 3)
- Scn4a (sodium channel, voltage-gated, type IV, alpha)
- Scn5a (sodium channel, voltage-gated, type V, alpha)
- Syt13 (synaptotagmin XIII)
- Syt5 (synaptotagmin V)
- Syt7 (synaptotagmin VII)
- Syt8 (synaptotagmin VIII)
- Unc80 (unc-80, NALCN activator)

Genes annotated directly: located in, ISS; IEA; ISO (14):
- Atcay (ATCAY kinesin light chain interacting caytaxin)
- Atp7a (ATPase, copper transporting, alpha polypeptide)
- Azin2 (antizyme inhibitor 2)
- Dhx36 (DEAH-box helicase 36)
- Epha5 (Eph receptor A5)
- Gars1 (glycyl-tRNA synthetase 1)
- Ghrl (ghrelin)
- Gper1 (G protein-coupled estrogen receptor 1)
- Lrrk2 (leucine-rich repeat kinase 2)
- Rtn4rl2 (reticulon 4 receptor-like 2)
- Setx (senataxin)
- Slc18a2 (solute carrier family 18 (vesicular monoamine), member 2)
- Spast (spastin)
- Srcin1 (SRC kinase signaling inhibitor 1)

Genes annotated directly: is active in, IBA | located in, ISO; IEA (8):
- Slc8a1 (solute carrier family 8 (sodium/calcium exchanger), member 1)
- Slc8a2 (solute carrier family 8 (sodium/calcium exchanger), member 2)
- Hcn2 (hyperpolarization-activated, cyclic nucleotide-gated K+ 2)
- Fez1 (fasciculation and elongation protein zeta 1)
- Rap1gap (Rap1 GTPase-activating protein)
- L1cam (L1 cell adhesion molecule)
- Slc8a3 (solute carrier family 8 (sodium/calcium exchanger), member 3)
- Ret (ret proto-oncogene)

Genes annotated directly: located in, IEA; ISO (14):
Acadm, C4a, Cadm2, Igf2bp1, Kcnh1, Kcnk2, Lrrtm1, Map7d2, Mtmr2, Mul1, Palm, Pink1, Robo1, Snca

Genes annotated directly: is active in, IBA | located in, ISS; IEA; ISO (4):
Adgrl1, Ccsap, Kcna4, Kcnb1

Shown not to apply (3):
- Jam2 (junction adhesion molecule 2): located in, IDA PMID:27499083
- Ncdn (neurochondrin): located in, ISS
- Synpo (synaptopodin): located in, ISO PMID:9314539
